Organism: Homo sapiens
Source: Enrichr library Rummagene kinases
Set type: gene sets mined from supplementary tables of open-access papers
Resource: https://rummagene.com/

Genes (134):
ACSL1, AMMECR1, ANXA9, APCDD1, APOD, APOF, ARF1, ARID3A, ATRX, BAIAP2L2, BBLN, BCL9L, BHLHE41, C1QTNF7, C7, CCT8, CD68, CDKN2D, CLK1, CNN2, CTDSPL2, CUL3, CXCL17, DBN1, DCAF15,
DIPK2B, ELF2, EML2, EPM2A, ERCC5, EXOC3L1, EXOSC4, F13A1, FAM32A, FAM3C, FAM43A, FBXO11, FNDC11, FOSL2, GPATCH8, GPBAR1, GPD2, GPR27, GPS2, IAH1, IARS2, IFI30, IGLL1, IGLL5, IL1RAP,
IL2RB, IL4, IRAK1, IST1, KANTR, KCNK6, KLHL11, KRIT1, KRT17, LAPTM5, LDB3, LIN28A, LRRC8C, MAP3K12, MARF1, MED12L, MKRN1, MKRN4P, MKX, MXD3, MYBBP1A, NAAA, NFKBIZ, NOAZFP, NSRP1,
NUDT16, OS9, PEAK1, PGK1, PGM1, PHF10, PHLDB3, PI16, PIK3IP1, PIN4, PIP5KL1, PLP2, PROSER1, PSEN1, PTPRB, PURB, RAP2C, RAPGEF5, RBMX, RDH13, RFX5, RGS2, RP9, RPL27A, RPS19BP1,
RPS2, RTF2, S100A9, SANBR, SDR39U1, SECISBP2, SLCO3A1, SLU7, SNU13, SSBP1, STAP1, SYNGR2, TET3, THAP1, THBS2, THYN1, TIMM23, TIMM23B, TMBIM4, TMEM18, TRIO, TUBA3C, TUBA3D, TWF1, TXNDC15,
TXNRD1, UTY, VPS29, VPS45, VTI1B, WBP4, ZAP70, ZDHHC18, ZFP36

Gene list: PMC7529769-41467 2020 18758 MOESM5 ESM.xlsx-Supplementary Data 12-Supplementary Data 12 Significant Time Intervals Of Differentially Abundant Expressed Omics Features Between IR IS INSR
Study: PMC7529769
